# lateral line system development (GO:0048925)

Organism: Danio rerio
Source: FishEnrichr library GO Biological Process 2018
Set type: genes annotated to a Gene Ontology biological process

Genes (11):
- mib1 (MIB E3 ubiquitin protein ligase 1)
- erbb3b (erb-b2 receptor tyrosine kinase 3b)
- lman2la (lectin, mannose binding 2 like a)
- eif3ha (eukaryotic translation initiation factor 3, subunit H, a)
- col17a1b (collagen, type XVII, alpha 1b)
- prnprs3 (prion protein, related sequence 3)
- ntrk2b (neurotrophic tyrosine kinase, receptor, type 2b)
- foxi1 (forkhead box i1)
- gria2a (glutamate ionotropic receptor AMPA type subunit 2a)
- rltgr (RAMP-like triterpene glycoside receptor)
- cdh4 (cadherin 4, type 1, R-cadherin (retinal))
